Organism: Homo sapiens
Source: Enrichr library Rummagene signatures
Set type: gene sets mined from supplementary tables of open-access papers
Resource: https://rummagene.com/

Labelled up (52):
AAK1, ADGRL3, ATOSB, CBLB, CDH8, CES2, CLCN4, DIP2C, DNAJC27, DRAXIN, DYNC1H1, EIF4A2, EPB41, ESR2, EYA1, EZH1, FOXP4, GLDC, IGDCC3, JAG1, KDM3A, LANCL2, MAP4, MNT, MXD1,
NGFR, PCLO, PIK3R3, PJA1, PLPP3, PNMA1, POU3F1, PREPL, RAPGEF2, RNF40, SART3, SHANK2, SLC6A8, SNX29, SNX29P2, SOX4, TLE1, TNKS, TSPAN18, TXNIP, VAMP2, VPS33B, ZBTB20, ZNF451, ZNF606,
ZNF697, ZNF709

Set: PMC4219345-1471-2121-14-52-S5.xlsx-Sheet1-Transcript Bound To BORIS In hNP1 And Up-Regulated During Differentiation
Study: PMC4219345
